neuron apoptotic process
Drosophila melanogaster, Gene Ontology annotations

Any apoptotic process in a neuron, the basic cellular unit of nervous tissue. Each neuron consists of a body, an axon, and dendrites. Their purpose is to receive, conduct, and transmit impulses in the nervous system.

Identifier: GO:0051402
Synonyms: apoptosis of neuronal cells; apoptosis of neurons; neuron programmed cell death by apoptosis; neuronal cell apoptosis; neuronal cell programmed cell death by apoptosis; programmed cell death of neuronal cells by apoptosis
Parent terms: is a apoptotic process
Aspect: biological process
Evidence codes: IBA biological aspect of ancestor; IMP mutant phenotype

Genes annotated directly (3):
- rpr (reaper): involved in, IMP PMID:21558369
- grim (grim): involved in, IMP PMID:21558369; IMP PMID:23784845
- Cdk5 (Cyclin-dependent kinase 5): involved in, IBA
